Relations of Homo sapiens INTS2 in curated interaction databases, through Pathway Commons

INTS2 interacts with ABCF3 (BioGRID) [PMID 26344197]; APLNR (IntAct/BioGRID) [PMID 28514442, 33961781]; ARSF (BioGRID) [PMID 33961781]; ATP6V1B1 (BioGRID) [PMID 22939629]; ATP6V1B2 (BioGRID) [PMID 22939629]; B3GNT8 (BioGRID) [PMID 33961781]; BTNL9 (BioGRID) [PMID 33961781]; C19orf38 (BioGRID) [PMID 33961781]; CCDC57 (IntAct/BioGRID) [PMID 32296183]; CD274 (IntAct/BioGRID) [PMID 26186194, 28514442]; CD40 (BioGRID) [PMID 33961781]; CD70 (IntAct/BioGRID) [PMID 28514442, 33961781]; CD80 (BioGRID) [PMID 33961781]; CDC42 (BioGRID) [PMID 31871319]; CDK9 (BioGRID) [PMID 36736316]; CEACAM21 (BioGRID) [PMID 33961781]; CKAP5 (BioGRID) [PMID 26344197]; CLEC2B (BioGRID) [PMID 33961781]; CMKLR1 (BioGRID) [PMID 33961781]; COMTD1 (BioGRID) [PMID 33961781]; CUL3 (BioGRID) [PMID 35563538]; DEF6 (IntAct/BioGRID) [PMID 32296183]; DHX15 (DIP) [PMID 18562274]; DKKL1 (IntAct/BioGRID) [PMID 28514442, 33961781]; DPEP1 (IntAct/BioGRID) [PMID 28514442, 33961781].
INTS2 interacts with EFNA4 (BioGRID) [PMID 33961781]; ELOA (BioGRID) [PMID 33298525]; ERCC3 (DIP) [PMID 18562274]; ESR1 (IntAct/BioGRID) [PMID 31527615]; ESR2 (BioGRID) [PMID 29509190]; EZH2 (BioGRID) [PMID 27634302]; FAM174A (IntAct/BioGRID) [PMID 28514442, 33961781]; FAM234A (BioGRID) [PMID 33961781]; FAS (IntAct/BioGRID) [PMID 26186194, 28514442]; FFAR1 (BioGRID) [PMID 33961781]; FPR1 (BioGRID) [PMID 33961781]; GPR150 (BioGRID) [PMID 33961781]; GPR17 (BioGRID) [PMID 33961781]; GPR45 (BioGRID) [PMID 33961781]; GTF2B (DIP) [PMID 18562274]; GTF2F2 (DIP) [PMID 18562274]; GTF2H1 (DIP) [PMID 18562274]; GYPA (BioGRID) [PMID 33961781]; GZMH (BioGRID) [PMID 33961781]; H4C1 (BioGRID) [PMID 30804502]; H4C11 (BioGRID) [PMID 30804502]; H4C12 (BioGRID) [PMID 30804502]; H4C13 (BioGRID) [PMID 30804502]; H4C14 (BioGRID) [PMID 30804502]; H4C15 (BioGRID) [PMID 30804502].
INTS2 interacts with H4C16 (BioGRID) [PMID 30804502]; H4C2 (BioGRID) [PMID 30804502]; H4C3 (BioGRID) [PMID 30804502]; H4C4 (BioGRID) [PMID 30804502]; H4C5 (BioGRID) [PMID 30804502]; H4C6 (BioGRID) [PMID 30804502]; H4C8 (BioGRID) [PMID 30804502]; H4C9 (BioGRID) [PMID 30804502]; HCST (BioGRID) [PMID 33961781]; HNRNPL (BioGRID) [PMID 28611215]; ILVBL (BioGRID) [PMID 33961781]; INTS1 (DIP/BioGRID) [PMID 18562274, 20133760, 26344197]; INTS10 (DIP/BioGRID) [PMID 16239144, 18562274, 26344197]; INTS11 (BioGRID) [PMID 16239144]; INTS12 (DIP/BioGRID) [PMID 18562274, 35831314]; INTS13 (BioGRID) [PMID 26344197]; INTS14 (BioGRID) [PMID 26496610, 35271311]; INTS15 (BioGRID) [PMID 26344197]; INTS3 (BioGRID) [PMID 20133760]; INTS5 (BioGRID) [PMID 20133760]; INTS6 (DIP/BioGRID) [PMID 18562274, 20133760, 34004147]; INTS7 (BioGRID) [PMID 22939629, 26344197]; INTS8 (BioGRID) [PMID 22939629]; KDM1A (IntAct/BioGRID) [PMID 23455924]; KIR2DL4 (BioGRID) [PMID 33961781].
INTS2 interacts with LRRC25 (BioGRID) [PMID 33961781]; MAU2 (BioGRID) [PMID 31010829]; MED17 (DIP) [PMID 18562274]; MED27 (DIP) [PMID 18562274]; MLNR (BioGRID) [PMID 33961781]; NCK2 (IntAct/BioGRID) [PMID 32296183]; NELFA (DIP) [PMID 18562274]; NELFB (DIP) [PMID 18562274]; NELFCD (DIP) [PMID 18562274]; NELFE (DIP) [PMID 18562274]; OCIAD1 (BioGRID) [PMID 33961781]; OPALIN (BioGRID) [PMID 33961781]; P2RY10 (BioGRID) [PMID 33961781]; P2RY8 (BioGRID) [PMID 33961781]; PLEKHA4 (BioGRID) [PMID 31091453]; POLR2A (DIP) [PMID 18562274]; POLR2B (DIP/BioGRID) [PMID 18562274, 35271311]; POLR2C (IntAct/DIP) [PMID 18562274]; POLR2E (DIP/BioGRID) [PMID 18562274, 35271311]; POLR2F (BioGRID) [PMID 35271311]; POLR2H (DIP) [PMID 18562274]; POLR2J (DIP) [PMID 18562274]; POLR2K (BioGRID) [PMID 35271311]; PPP2CA (IntAct/BioGRID) [PMID 26496610, 28330616, 34004147, 35271311]; PPP2CB (BioGRID) [PMID 26496610].
INTS2 interacts with PPP2R1A (IntAct/BioGRID) [PMID 26496610, 28330616]; PRKN (BioGRID) [PMID 35256949]; PRMT5 (DIP) [PMID 18562274]; PTH2R (BioGRID) [PMID 33961781]; RECQL5 (DIP) [PMID 18562274]; RNF4 (BioGRID) [PMID 29180619]; RPP30 (BioGRID) [PMID 26344197]; S1PR4 (BioGRID) [PMID 33961781]; SCN2B (IntAct/BioGRID) [PMID 26186194, 28514442, 33961781]; SEM1 (BioGRID) [PMID 16239144, 35271311]; SLAMF1 (BioGRID) [PMID 26186194]; SLC15A1 (IntAct/BioGRID) [PMID 28514442]; SNX4 (BioGRID) [PMID 22939629]; SOX2 (IntAct/BioGRID) [PMID 23667531]; SSRP1 (BioGRID) [PMID 35271311]; STING1 (IntAct) [PMID 29251827]; STK16 (BioGRID) [PMID 33961781]; SUPT5H (DIP/BioGRID) [PMID 18562274, 35271311]; SUPT6H (DIP) [PMID 18562274]; SUV39H1 (IntAct/BioGRID) [PMID 23455924]; TACSTD2 (BioGRID) [PMID 33961781]; TCEA1 (DIP) [PMID 18562274]; TGOLN2 (BioGRID) [PMID 26186194]; TMEM9 (BioGRID) [PMID 33961781]; TMEM9B (BioGRID) [PMID 33961781].
INTS2 interacts with TOP1 (BioGRID) [PMID 35271311]; TPST2 (BioGRID) [PMID 33961781]; TRAV20 (BioGRID) [PMID 33961781]; TRIM67 (BioGRID) [PMID 36215168]; UPK2 (BioGRID) [PMID 33961781]; VIPR1 (BioGRID) [PMID 33961781]; VIPR2 (BioGRID) [PMID 33961781]; VSIG1 (IntAct/BioGRID) [PMID 28514442, 33961781].
INTS2 is in a complex with BRCA2 (CORUM) [PMID 16239144]; INTS1 (IntAct/CORUM) [PMID 14681455, 16239144, 32647223, 32697989, 33548203]; INTS10 (IntAct/CORUM) [PMID 14681455, 16239144, 32647223, 32697989, 33548203]; INTS11 (IntAct/CORUM) [PMID 14681455, 16239144, 32647223, 32697989, 33548203]; INTS12 (IntAct/CORUM) [PMID 14681455, 16239144, 32647223, 32697989, 33548203]; INTS13 (IntAct) [PMID 14681455, 32647223, 32697989, 33548203]; INTS14 (IntAct) [PMID 14681455, 32647223, 32697989, 33548203]; INTS3 (IntAct/CORUM) [PMID 14681455, 16239144, 32647223, 32697989, 33548203]; INTS4 (IntAct/CORUM) [PMID 14681455, 16239144, 32647223, 32697989, 33548203]; INTS5 (IntAct/CORUM) [PMID 14681455, 16239144, 32647223, 32697989, 33548203]; INTS6 (IntAct/CORUM) [PMID 14681455, 16239144, 32647223, 32697989, 33548203]; INTS7 (IntAct/CORUM) [PMID 14681455, 16239144, 32647223, 32697989, 33548203]; INTS8 (IntAct/CORUM) [PMID 14681455, 16239144, 32647223, 32697989, 33548203]; INTS9 (IntAct/CORUM) [PMID 14681455, 16239144, 32647223, 32697989, 33548203]; LENG8 (CORUM) [PMID 16239144]; POLR2A (CORUM) [PMID 16239144]; POLR2B (CORUM) [PMID 16239144]; SAC3D1 (CORUM) [PMID 16239144]; SEM1 (CORUM) [PMID 16239144].